Organism: Mus musculus
Source: MSigDB 2026.2.Mm, Mammalian Phenotype Ontology

Members (6):
Cyp26a1, Hoxa1, Hoxb1, Hoxb2, Lmx1a, Mafb

Set: MP_ABNORMAL_RHOMBOMERE_4_MORPHOLOGY
any structural anomaly of the fourth transiently divided segment of the developing rhombencephalon; rhombomeres are lineage restricted, express different genes from one another, and adopt different developmental fates; rhombomeres are numbered in caudal to rostral order
Exact source: MP:0012796
